Organism: Rattus norvegicus
Source: miEAA, miRWalk GO mature

microRNAs (7):
rno-let-7a-5p, rno-miR-15a-5p, rno-miR-16-5p, rno-miR-182, rno-miR-18a-5p, rno-miR-322-5p, rno-miR-96-5p

microRNA set: GO0016055 wnt receptor signaling pathway
